Organism: Mus musculus
Source: Enrichr library MGI Mammalian Phenotype 2017
Set type: genes associated with a phenotype

Genes (25):
- Tbx4 (T-box 4)
- Pitx1 (paired-like homeodomain transcription factor 1)
- Evx2 (even-skipped homeobox 2)
- Lrp4 (low density lipoprotein receptor-related protein 4)
- Ror2 (receptor tyrosine kinase-like orphan receptor 2)
- Dlx5 (distal-less homeobox 5)
- Dlx6 (distal-less homeobox 6)
- Prickle1 (prickle planar cell polarity protein 1)
- Porcn (porcupine O-acyltransferase)
- Gas1 (growth arrest specific 1)
- Sfrp2 (secreted frizzled-related protein 2)
- Hoxd13 (homeobox D13)
- Rdh10 (retinol dehydrogenase 10 (all-trans))
- Col2a1 (collagen, type II, alpha 1)
- Dnase1l2 (deoxyribonuclease 1-like 2)
- Furin (furin, paired basic amino acid cleaving enzyme)
- Npr2 (natriuretic peptide receptor 2)
- Bmpr1b (bone morphogenetic protein receptor, type 1B)
- Nipbl (NIPBL cohesin loading factor)
- Shh (sonic hedgehog signaling molecule)
- Gdf5 (growth differentiation factor 5)
- Mecom (MDS1 and EVI1 complex locus)
- Hoxa13 (homeobox A13)
- Acan (aggrecan)
- Nsdhl (NAD(P) dependent steroid dehydrogenase-like)

Gene set: MP:0002544 brachydactyly
